# marginal zone B cell differentiation (GO:0002315)

Organism: Homo sapiens
Source: miEAA, GO Annotations indirect mature

microRNAs (131):
hsa-let-7c-5p, hsa-miR-1-3p, hsa-miR-103a-3p, hsa-miR-106a-5p, hsa-miR-107, hsa-miR-10b-3p, hsa-miR-122-5p, hsa-miR-1237-3p, hsa-miR-1248, hsa-miR-125a-3p, hsa-miR-125a-5p, hsa-miR-1271-5p, hsa-miR-130b-3p, hsa-miR-130b-5p, hsa-miR-132-3p, hsa-miR-142-3p, hsa-miR-143-5p, hsa-miR-146a-5p, hsa-miR-155-5p, hsa-miR-15a-5p, hsa-miR-15b-5p, hsa-miR-16-5p, hsa-miR-17-5p, hsa-miR-181a-5p, hsa-miR-181c-5p,
hsa-miR-182-5p, hsa-miR-183-5p, hsa-miR-191-5p, hsa-miR-195-5p, hsa-miR-196a-3p, hsa-miR-196a-5p, hsa-miR-205-5p, hsa-miR-21-5p, hsa-miR-210-5p, hsa-miR-218-5p, hsa-miR-23b-3p, hsa-miR-25-3p, hsa-miR-26b-5p, hsa-miR-27a-3p, hsa-miR-27b-3p, hsa-miR-29b-1-5p, hsa-miR-29b-3p, hsa-miR-3120-3p, hsa-miR-3124-3p, hsa-miR-3127-3p, hsa-miR-326, hsa-miR-329-3p, hsa-miR-335-5p, hsa-miR-34a-5p, hsa-miR-362-3p,
hsa-miR-3622a-5p, hsa-miR-3663-3p, hsa-miR-3665, hsa-miR-3689d, hsa-miR-377-5p, hsa-miR-3941, hsa-miR-3942-3p, hsa-miR-424-5p, hsa-miR-4253, hsa-miR-4269, hsa-miR-4274, hsa-miR-4293, hsa-miR-4426, hsa-miR-4463, hsa-miR-4468, hsa-miR-4494, hsa-miR-4514, hsa-miR-4534, hsa-miR-455-3p, hsa-miR-4639-3p, hsa-miR-4647, hsa-miR-4662b, hsa-miR-4690-3p, hsa-miR-4692, hsa-miR-4695-3p,
hsa-miR-4736, hsa-miR-4749-3p, hsa-miR-4753-3p, hsa-miR-4786-5p, hsa-miR-4802-5p, hsa-miR-497-5p, hsa-miR-504-3p, hsa-miR-5100, hsa-miR-513a-5p, hsa-miR-515-5p, hsa-miR-517a-3p, hsa-miR-517c-3p, hsa-miR-519d-5p, hsa-miR-519e-5p, hsa-miR-543, hsa-miR-545-3p, hsa-miR-548aj-5p, hsa-miR-548f-5p, hsa-miR-548g-5p, hsa-miR-548p, hsa-miR-548x-5p, hsa-miR-552-3p, hsa-miR-564, hsa-miR-5685, hsa-miR-5693,
hsa-miR-5695, hsa-miR-5698, hsa-miR-603, hsa-miR-6086, hsa-miR-6499-3p, hsa-miR-6516-5p, hsa-miR-652-3p, hsa-miR-6715b-5p, hsa-miR-6756-3p, hsa-miR-6771-3p, hsa-miR-6787-3p, hsa-miR-6789-3p, hsa-miR-6794-3p, hsa-miR-6807-5p, hsa-miR-6808-5p, hsa-miR-6838-5p, hsa-miR-6849-3p, hsa-miR-6851-5p, hsa-miR-6856-3p, hsa-miR-6862-5p, hsa-miR-6868-3p, hsa-miR-6893-5p, hsa-miR-744-5p, hsa-miR-8082, hsa-miR-9-3p,
hsa-miR-9-5p, hsa-miR-92a-3p, hsa-miR-92b-3p, hsa-miR-940, hsa-miR-96-5p, hsa-miR-99a-5p
